GO term: lithium ion binding
Species: Macaca mulatta
Database: Gene Ontology annotations
Description: Binding to a lithium ion (Li+).
Identifier: GO:0031403
Synonyms: Li+ ion binding
Parent terms: is a alkali metal ion binding
Aspect: molecular function
Evidence codes: IEA electronic annotation

Genes annotated directly (2):
- IMPA1 (inositol monophosphatase 1): enables, IEA
- PDXK (pyridoxal kinase): enables, IEA
